# Obesity

Organism: Homo sapiens
Source: miEAA, MNDR precursor

microRNAs (554):
hsa-let-7a-1, hsa-let-7a-2, hsa-let-7a-3, hsa-let-7b, hsa-let-7c, hsa-let-7d, hsa-let-7e, hsa-let-7f-1, hsa-let-7f-2, hsa-let-7g, hsa-let-7i, hsa-mir-1-1, hsa-mir-1-2, hsa-mir-100, hsa-mir-101-1, hsa-mir-101-2, hsa-mir-103a-1, hsa-mir-103a-2, hsa-mir-103b-1, hsa-mir-103b-2, hsa-mir-105-1, hsa-mir-105-2, hsa-mir-106a, hsa-mir-106b, hsa-mir-107,
hsa-mir-10a, hsa-mir-10b, hsa-mir-1179, hsa-mir-1180, hsa-mir-1181, hsa-mir-1183, hsa-mir-1184-1, hsa-mir-1202, hsa-mir-1207, hsa-mir-122, hsa-mir-1224, hsa-mir-1227, hsa-mir-1228, hsa-mir-1229, hsa-mir-1231, hsa-mir-1233-1, hsa-mir-1233-2, hsa-mir-1234, hsa-mir-1236, hsa-mir-124-1, hsa-mir-124-2, hsa-mir-124-3, hsa-mir-1245a, hsa-mir-1245b, hsa-mir-1246,
hsa-mir-1247, hsa-mir-1249, hsa-mir-1256, hsa-mir-1258, hsa-mir-125a, hsa-mir-125b-1, hsa-mir-125b-2, hsa-mir-126, hsa-mir-1260a, hsa-mir-1266, hsa-mir-127, hsa-mir-1271, hsa-mir-1273c, hsa-mir-1275, hsa-mir-128-1, hsa-mir-128-2, hsa-mir-1285-1, hsa-mir-1285-2, hsa-mir-1286, hsa-mir-1287, hsa-mir-129-1, hsa-mir-129-2, hsa-mir-1290, hsa-mir-1293, hsa-mir-1296,
hsa-mir-1297, hsa-mir-1299, hsa-mir-1301, hsa-mir-1302-1, hsa-mir-1302-2, hsa-mir-1302-3, hsa-mir-1302-4, hsa-mir-1302-5, hsa-mir-1302-6, hsa-mir-1302-7, hsa-mir-1302-8, hsa-mir-1303, hsa-mir-1305, hsa-mir-130a, hsa-mir-130b, hsa-mir-132, hsa-mir-1322, hsa-mir-1323, hsa-mir-133a-1, hsa-mir-133a-2, hsa-mir-134, hsa-mir-135a-1, hsa-mir-135a-2, hsa-mir-135b, hsa-mir-136,
hsa-mir-137, hsa-mir-138-1, hsa-mir-138-2, hsa-mir-139, hsa-mir-140, hsa-mir-141, hsa-mir-142, hsa-mir-143, hsa-mir-144, hsa-mir-145, hsa-mir-1469, hsa-mir-146a, hsa-mir-146b, hsa-mir-1471, hsa-mir-147a, hsa-mir-147b, hsa-mir-148a, hsa-mir-148b, hsa-mir-149, hsa-mir-150, hsa-mir-151a, hsa-mir-151b, hsa-mir-152, hsa-mir-153-1, hsa-mir-153-2,
hsa-mir-154, hsa-mir-155, hsa-mir-15a, hsa-mir-15b, hsa-mir-16-1, hsa-mir-16-2, hsa-mir-17, hsa-mir-181a-1, hsa-mir-181a-2, hsa-mir-181b-1, hsa-mir-181b-2, hsa-mir-181c, hsa-mir-181d, hsa-mir-182, hsa-mir-1827, hsa-mir-183, hsa-mir-184, hsa-mir-185, hsa-mir-186, hsa-mir-187, hsa-mir-188, hsa-mir-18a, hsa-mir-18b, hsa-mir-1909, hsa-mir-190a,
hsa-mir-190b, hsa-mir-191, hsa-mir-1915, hsa-mir-192, hsa-mir-193a, hsa-mir-193b, hsa-mir-194-1, hsa-mir-194-2, hsa-mir-195, hsa-mir-196a-1, hsa-mir-196a-2, hsa-mir-196b, hsa-mir-197, hsa-mir-1972-1, hsa-mir-198, hsa-mir-199a-1, hsa-mir-199a-2, hsa-mir-199b, hsa-mir-19a, hsa-mir-19b-1, hsa-mir-19b-2, hsa-mir-200a, hsa-mir-200b, hsa-mir-200c, hsa-mir-202,
hsa-mir-203a, hsa-mir-204, hsa-mir-205, hsa-mir-206, hsa-mir-208a, hsa-mir-208b, hsa-mir-20a, hsa-mir-20b, hsa-mir-21, hsa-mir-210, hsa-mir-211, hsa-mir-2110, hsa-mir-212, hsa-mir-214, hsa-mir-215, hsa-mir-216a, hsa-mir-216b, hsa-mir-217, hsa-mir-218-1, hsa-mir-218-2, hsa-mir-219a-1, hsa-mir-22, hsa-mir-221, hsa-mir-222, hsa-mir-223,
hsa-mir-224, hsa-mir-2355, hsa-mir-23a, hsa-mir-23b, hsa-mir-24-1, hsa-mir-24-2, hsa-mir-25, hsa-mir-26a-1, hsa-mir-26a-2, hsa-mir-26b, hsa-mir-27a, hsa-mir-27b, hsa-mir-28, hsa-mir-2861, hsa-mir-296, hsa-mir-297, hsa-mir-298, hsa-mir-299, hsa-mir-29a, hsa-mir-29b-1, hsa-mir-29b-2, hsa-mir-29c, hsa-mir-300, hsa-mir-301a, hsa-mir-301b,
hsa-mir-302a, hsa-mir-302b, hsa-mir-302c, hsa-mir-302d, hsa-mir-302e, hsa-mir-302f, hsa-mir-30a, hsa-mir-30b, hsa-mir-30c-1, hsa-mir-30c-2, hsa-mir-30d, hsa-mir-30e, hsa-mir-31, hsa-mir-3130-1, hsa-mir-3130-2, hsa-mir-3148, hsa-mir-3151, hsa-mir-3163, hsa-mir-3179-1, hsa-mir-3179-2, hsa-mir-3179-3, hsa-mir-3186, hsa-mir-3196, hsa-mir-32, hsa-mir-320a,
hsa-mir-320b-1, hsa-mir-320b-2, hsa-mir-320c-1, hsa-mir-320c-2, hsa-mir-320d-1, hsa-mir-320d-2, hsa-mir-320e, hsa-mir-323a, hsa-mir-323b, hsa-mir-324, hsa-mir-325, hsa-mir-326, hsa-mir-328, hsa-mir-329-1, hsa-mir-329-2, hsa-mir-330, hsa-mir-331, hsa-mir-335, hsa-mir-337, hsa-mir-338, hsa-mir-339, hsa-mir-33a, hsa-mir-33b, hsa-mir-340, hsa-mir-342,
hsa-mir-345, hsa-mir-346, hsa-mir-34a, hsa-mir-34b, hsa-mir-34c, hsa-mir-361, hsa-mir-362, hsa-mir-363, hsa-mir-365a, hsa-mir-365b, hsa-mir-367, hsa-mir-369, hsa-mir-370, hsa-mir-371a, hsa-mir-372, hsa-mir-373, hsa-mir-374a, hsa-mir-374b, hsa-mir-375, hsa-mir-376a-1, hsa-mir-376a-2, hsa-mir-376b, hsa-mir-376c, hsa-mir-377, hsa-mir-378a,
hsa-mir-378b, hsa-mir-378c, hsa-mir-378d-1, hsa-mir-378d-2, hsa-mir-378e, hsa-mir-378f, hsa-mir-378g, hsa-mir-378h, hsa-mir-378i, hsa-mir-379, hsa-mir-381, hsa-mir-382, hsa-mir-383, hsa-mir-384, hsa-mir-3940, hsa-mir-409, hsa-mir-410, hsa-mir-411, hsa-mir-421, hsa-mir-422a, hsa-mir-423, hsa-mir-424, hsa-mir-425, hsa-mir-4257, hsa-mir-429,
hsa-mir-4306, hsa-mir-431, hsa-mir-432, hsa-mir-433, hsa-mir-448, hsa-mir-449a, hsa-mir-449b, hsa-mir-449c, hsa-mir-450a-1, hsa-mir-450a-2, hsa-mir-450b, hsa-mir-451a, hsa-mir-451b, hsa-mir-452, hsa-mir-454, hsa-mir-455, hsa-mir-483, hsa-mir-484, hsa-mir-485, hsa-mir-486-1, hsa-mir-487a, hsa-mir-487b, hsa-mir-488, hsa-mir-489, hsa-mir-490,
hsa-mir-491, hsa-mir-492, hsa-mir-493, hsa-mir-494, hsa-mir-495, hsa-mir-497, hsa-mir-498, hsa-mir-499a, hsa-mir-499b, hsa-mir-500a, hsa-mir-500b, hsa-mir-501, hsa-mir-502, hsa-mir-503, hsa-mir-504, hsa-mir-505, hsa-mir-506, hsa-mir-507, hsa-mir-508, hsa-mir-509-1, hsa-mir-509-2, hsa-mir-509-3, hsa-mir-510, hsa-mir-511, hsa-mir-512-1,
hsa-mir-512-2, hsa-mir-513a-1, hsa-mir-513a-2, hsa-mir-513b, hsa-mir-513c, hsa-mir-514a-1, hsa-mir-514a-2, hsa-mir-514a-3, hsa-mir-515-1, hsa-mir-515-2, hsa-mir-516a-1, hsa-mir-516a-2, hsa-mir-516b-1, hsa-mir-516b-2, hsa-mir-517a, hsa-mir-517c, hsa-mir-518a-1, hsa-mir-518a-2, hsa-mir-518b, hsa-mir-518c, hsa-mir-518e, hsa-mir-518f, hsa-mir-519a-1, hsa-mir-519a-2, hsa-mir-519b,
hsa-mir-519c, hsa-mir-519d, hsa-mir-519e, hsa-mir-520a, hsa-mir-520b, hsa-mir-520c, hsa-mir-520d, hsa-mir-520e, hsa-mir-520f, hsa-mir-520g, hsa-mir-520h, hsa-mir-521-1, hsa-mir-521-2, hsa-mir-522, hsa-mir-523, hsa-mir-524, hsa-mir-525, hsa-mir-526a-1, hsa-mir-526a-2, hsa-mir-526b, hsa-mir-527, hsa-mir-532, hsa-mir-539, hsa-mir-542, hsa-mir-544a,
hsa-mir-544b, hsa-mir-545, hsa-mir-548a-1, hsa-mir-548a-2, hsa-mir-548a-3, hsa-mir-548b, hsa-mir-548c, hsa-mir-548d-1, hsa-mir-548d-2, hsa-mir-550a-1, hsa-mir-550a-2, hsa-mir-550a-3, hsa-mir-550b-1, hsa-mir-550b-2, hsa-mir-551a, hsa-mir-552, hsa-mir-557, hsa-mir-561, hsa-mir-564, hsa-mir-567, hsa-mir-569, hsa-mir-570, hsa-mir-571, hsa-mir-572, hsa-mir-574,
hsa-mir-575, hsa-mir-577, hsa-mir-579, hsa-mir-582, hsa-mir-583, hsa-mir-584, hsa-mir-589, hsa-mir-590, hsa-mir-591, hsa-mir-592, hsa-mir-593, hsa-mir-595, hsa-mir-596, hsa-mir-598, hsa-mir-599, hsa-mir-600, hsa-mir-601, hsa-mir-602, hsa-mir-603, hsa-mir-605, hsa-mir-608, hsa-mir-610, hsa-mir-611, hsa-mir-612, hsa-mir-614,
hsa-mir-615, hsa-mir-616, hsa-mir-617, hsa-mir-618, hsa-mir-619, hsa-mir-621, hsa-mir-622, hsa-mir-624, hsa-mir-625, hsa-mir-627, hsa-mir-628, hsa-mir-629, hsa-mir-630, hsa-mir-632, hsa-mir-633, hsa-mir-635, hsa-mir-636, hsa-mir-637, hsa-mir-638, hsa-mir-640, hsa-mir-641, hsa-mir-642a, hsa-mir-642b, hsa-mir-646, hsa-mir-647,
hsa-mir-648, hsa-mir-650, hsa-mir-652, hsa-mir-654, hsa-mir-655, hsa-mir-657, hsa-mir-658, hsa-mir-659, hsa-mir-660, hsa-mir-661, hsa-mir-662, hsa-mir-663a, hsa-mir-663b, hsa-mir-664a, hsa-mir-668, hsa-mir-671, hsa-mir-675, hsa-mir-7-1, hsa-mir-7-2, hsa-mir-7-3, hsa-mir-708, hsa-mir-711, hsa-mir-718, hsa-mir-744, hsa-mir-758,
hsa-mir-760, hsa-mir-765, hsa-mir-766, hsa-mir-767, hsa-mir-769, hsa-mir-873, hsa-mir-874, hsa-mir-885, hsa-mir-9-1, hsa-mir-9-2, hsa-mir-9-3, hsa-mir-922, hsa-mir-92a-1, hsa-mir-92a-2, hsa-mir-92b, hsa-mir-93, hsa-mir-933, hsa-mir-935, hsa-mir-938, hsa-mir-941-1, hsa-mir-941-3, hsa-mir-941-4, hsa-mir-942, hsa-mir-944, hsa-mir-95,
hsa-mir-96, hsa-mir-98, hsa-mir-99a, hsa-mir-99b
